Organism: Homo sapiens
Source: Probes & Drugs

Targets (4):
- LMNA (lamin A/C): biochemical pActivity 4.9
- MAPT (microtubule associated protein tau): biochemical pActivity 4.85
- POLB (DNA polymerase beta): biochemical pActivity 5.35
- TP53 (tumor protein p53): biochemical pActivity 4.55

Compound: PD229332
